UBE2D3
Homo sapiens, Harmonizome dataset Pathway Commons Protein-Protein Interactions

ubiquitin-conjugating enzyme E2D 3. The modification of proteins with ubiquitin is an important cellular mechanism for targeting abnormal or short-lived proteins for degradation. Ubiquitination involves at least three classes of enzymes: ubiquitin-activating enzymes, or E1s, ubiquitin-conjugating enzymes, or E2s, and ubiquitin-protein ligases, or E3s. This gene encodes a member of the E2 ubiquitin-conjugating enzyme family. This enzyme functions in the ubiquitination of the tumor-suppressor protein p53, which is induced by an E3 ubiquitin-protein ligase. Multiple spliced transcript variants have been found for this gene, but the full-length nature of some variants has not been determined. [provided by RefSeq, Jul 2008] (NCBI Entrez Gene Database, 7323)

Link: http://www.ncbi.nlm.nih.gov/gene/7323
Set type: interacting protein
Association: protein-protein associations from low-throughput or high-throughput protein-protein interaction data
Measurement: association by data aggregation

Genes (228):
AMBRA1, AMFR, ARF6, ARIH1, ARIH2, ARK2C, BARD1, BFAR, BIRC2, BIRC3, BIRC7, BIRC8, BMI1, BRCA1, BRIX1, BTBD8, BTRC, CADPS2, CBL, CBLC, CD14, CHFR, CNOT4, CREB3L1, CREB3L2,
CUL1, CUL3, CUL4A, CUL7, DAPK3, DBN1, DTL, DTX1, DTX3, DTX3L, DZIP3, E2F1, EGF, EGFR, ELAVL1, EPS15, F12, FBXL2, FBXO2, FBXO25, FBXO32, FBXW11, FBXW8, FOCAD, FZR1,
GH1, H2AC20, HDAC6, HERC1, HERC2, HLA-B, HNF4A, HUWE1, IKBKG, IL17RB, ISG15, ITCH, KAT2B, LRSAM1, LY96, MAP3K1, MARCHF3, MARCHF5, MARCHF7, MARCHF8, MAX, MDM2, MDM4, MEX3B, MGRN1,
MIB1, MID1, MID2, MKRN1, MKRN3, MSL1, MSL2, MUL1, MYC, MYLIP, NEDD4, NEDD4L, NFKB1, NFKBIA, NHLRC1, NRF1, OTUB1, PCNA, PDCD5, PJA1, PJA2, POLL, POLM, PRKAB1, PRKN,
RABGEF1, RBCK1, RBX1, RELA, RFFL, RFWD3, RIGI, RING1, RIPK1, RLIM, RMND5B, RNF10, RNF103, RNF11, RNF111, RNF114, RNF115, RNF122, RNF125, RNF126, RNF13, RNF130, RNF14, RNF146, RNF150,
RNF166, RNF167, RNF168, RNF181, RNF185, RNF2, RNF220, RNF25, RNF26, RNF31, RNF38, RNF4, RNF41, RNF43, RNF5, RNF8, RPL28, RPLP1, RPS27A, RSPRY1, SAT1, SH3RF1, SIAH1, SIAH2, SKI,
SKP1, SMAD1, SMAD2, SMAD3, SMAD4, SMAD5, SMAD9, SMURF1, SMURF2, SNURF, STAM2, STAU1, STK25, STUB1, SYVN1, TAF1, TERT, TICAM1, TICAM2, TLR3, TLR4, TOPORS, TP53, TRAF6, TRAIP,
TRIM10, TRIM11, TRIM17, TRIM2, TRIM23, TRIM25, TRIM26, TRIM27, TRIM28, TRIM31, TRIM32, TRIM33, TRIM35, TRIM37, TRIM38, TRIM39, TRIM43, TRIM45, TRIM5, TRIM50, TRIM54, TRIM55, TRIM63, TRIM68, TRIM7,
TRIM8, TUBA1A, UBA1, UBA52, UBA6, UBASH3B, UBB, UBC, UBE3A, UBE3B, UBE3C, UBE4A, UBE4B, UBOX5, UBR5, UBTD1, UFL1, UFM1, UHRF2, VHL, WSB1, WWP1, WWP2, XIAP, XPNPEP1,
ZNRF1, ZNRF2, ZNRF4
